Organism: Homo sapiens
Source: CellMarker 2.0
Tissue: Stomach
Condition: Gastric Cancer

Marker genes (37):
- ABT1 (activator of basal transcription 1): experiment (PMID 34054812)
- APBA2 (amyloid beta precursor protein binding family A member 2): experiment (PMID 34054812)
- ARHGAP8 (Rho GTPase activating protein 8): experiment (PMID 34054812)
- CAMLG (calcium modulating ligand): experiment (PMID 34054812)
- CD8A (CD8 subunit alpha): experiment (PMID 32060101, 34054812)
- CD8B (CD8 subunit beta): experiment (PMID 32060101)
- CDKN2AIP (CDKN2A interacting protein): experiment (PMID 34054812)
- DNAJB1 (DnaJ heat shock protein family (Hsp40) member B1): experiment (PMID 34054812)
- FLT3LG (fms related receptor tyrosine kinase 3 ligand): experiment (PMID 34054812)
- GADD45A (growth arrest and DNA damage inducible alpha): experiment (PMID 34054812)
- GZMM (granzyme M): experiment (PMID 34054812)
- HAUS3 (HAUS augmin like complex subunit 3): reported as C4orf15; experiment (PMID 34054812)
- KAT6A (lysine acetyltransferase 6A): reported as MYST3; experiment (PMID 34054812)
- KLF9 (KLF transcription factor 9): experiment (PMID 34054812)
- LEPROTL1 (leptin receptor overlapping transcript like 1): experiment (PMID 34054812)
- LIME1 (Lck interacting transmembrane adaptor 1): experiment (PMID 34054812)
- MAPKAPK5-AS1 (MAPKAPK5 antisense RNA 1): reported as C12orf47; experiment (PMID 34054812)
- PF4 (platelet factor 4): experiment (PMID 34054812)
- PPP1R2 (protein phosphatase 1 regulatory inhibitor subunit 2): experiment (PMID 34054812)
- PRF1 (perforin 1): experiment (PMID 34054812)
- PRR5 (proline rich 5): experiment (PMID 34054812)
- RBM3 (RNA binding motif protein 3): experiment (PMID 34054812)
- SF1 (splicing factor 1): experiment (PMID 34054812)
- SLC16A7 (solute carrier family 16 member 7): experiment (PMID 34054812)
- SRSF7 (serine and arginine rich splicing factor 7): reported as SFRS7; experiment (PMID 34054812)
- TBCC (tubulin folding cofactor C): experiment (PMID 34054812)
- THUMPD1 (THUMP domain 1 NAT10 acetyltransferase adaptor): experiment (PMID 34054812)
- TLE5 (TLE family member 5, transcriptional modulator): reported as AES; experiment (PMID 34054812)
- TMC6 (transmembrane channel like 6): experiment (PMID 34054812)
- TMEM259 (transmembrane protein 259): reported as C19orf6; experiment (PMID 34054812)
- TSC22D3 (TSC22 domain family member 3): experiment (PMID 34054812)
- VAMP2 (vesicle associated membrane protein 2): experiment (PMID 34054812)
- ZEB1 (zinc finger E-box binding homeobox 1): experiment (PMID 34054812)
- ZFP36L2 (ZFP36 like 2 zinc finger CCCH-type): experiment (PMID 34054812)
- ZNF22 (zinc finger protein 22): experiment (PMID 34054812)
- ZNF609 (zinc finger protein 609): experiment (PMID 34054812)
- ZNF91 (zinc finger protein 91): experiment (PMID 34054812)

Cell type: CD8 T cell, Stomach, Gastric Cancer
Papers: Single-Cell Genomic Characterization Reveals the Cellular Reprogramming of the Gastric Tumor Microenvironment. Clinical cancer research : an official journal of the American Association for 2020 (PMID 32060101) | Immune Landscape of Gastric Carcinoma Tumor Microenvironment Identifies a Peritoneal Relapse Relevant Immune Signature. Frontiers in immunology 2021 (PMID 34054812)
